Organism: Bos taurus
Source: Gene Ontology annotations
Aspect: molecular function
Evidence codes: IEA electronic annotation

Genes annotated directly (2):
- ACAA2 (acetyl-CoA acyltransferase 2): enables, IEA
- ACOT9 (acyl-CoA thioesterase 9): enables, IEA

Further genes annotated to more specific terms (1):
HIBCH

GO term: short-chain fatty acyl-CoA hydrolase activity
Catalysis of the reaction: a short-chain fatty acyl-CoA + H2O = a short fatty acid + CoA + H+. A short-chain fatty acid has an aliphatic tail of less than 6 carbons.
Identifier: GO:0141126
Parent terms: is a fatty acyl-CoA hydrolase activity
Child terms with annotated genes: 3-hydroxyisobutyryl-CoA hydrolase activity (1)
